glutamate receptor binding (GO:0035254)
Caenorhabditis elegans, WormEnrichr library GO Molecular Function GeneRIF

Set type: genes linked to the term through PubMed papers that mention both

Genes (16):
- kel-8 (BACK domain-containing protein;BTB domain-containing protein;Kelch-like protein 8)
- rab-6.2 (Ras-related protein rab-6.2)
- nmr-1 (LITAF domain-containing protein)
- mgl-2 (G-protein coupled receptors family 3 profile domain-containing protein)
- crh-1 (CREB homolog crh-1)
- sol-1 (Suppressor of lurcher protein 1)
- vab-1 (Ephrin receptor 1)
- glc-1 (Glutamate-gated chloride channel alpha)
- unc-43 (Calcium/calmodulin-dependent protein kinase II association-domain domain-containing protein;Calcium/calmodulin-dependent protein kinase type II)
- rab-10 (Ras-related protein Rab-10)
- glr-1 (Glutamate receptor 1)
- unc-108 (Ras-related protein Rab-2)
- cul-3 (Cullin family profile domain-containing protein;Cullin neddylation domain-containing protein;Cullin-3)
- cand-1 (Cullin-associated NEDD8-dissociated protein 1)
- glr-2 (Glutamate receptor 2)
- ehbp-1 (EH domain-binding protein 1)
